PMC7877093 F11
Homo sapiens, Enrichr library PFOCR Pathways 2023

Study: PMC7877093
Set type: genes read from a pathway figure of a published paper
Resource: https://pfocr.wikipathways.org/

Genes (10):
- IL6 (interleukin 6)
- CDK4 (cyclin dependent kinase 4)
- TF (transferrin)
- TRF
- COIL (coilin)
- TG (thyroglobulin)
- SELE (selectin E)
- BAX (BCL2 associated X, apoptosis regulator)
- MMP2 (matrix metallopeptidase 2)
- AGT (angiotensinogen)
